Organism: Mus musculus
Source: PanglaoDB
Organ: Embryo
Germ layer: Zygote

Canonical markers (18):
- Crmp1 (collapsin response mediator protein 1)
- Cldn6 (claudin 6)
- Pou5f1 (POU domain, class 5, transcription factor 1)
- Slc35d3 (solute carrier family 35, member D3)
- Sox11 (SRY (sex determining region Y)-box 11)
- Ina (internexin neuronal intermediate filament protein, alpha)
- Dpysl5 (dihydropyrimidinase-like 5)
- Mfap2 (microfibrillar-associated protein 2)
- Cxcl12 (C-X-C motif chemokine ligand 12)
- Eras (ES cell-expressed Ras)
- Nanog (Nanog homeobox)
- Bcl11a (BCL11 transcription factor A)
- Fgf15 (fibroblast growth factor 15)
- Cripto (cripto, EGF-CFC family member)
- Lef1 (lymphoid enhancer binding factor 1)
- Epcam (epithelial cell adhesion molecule)
- Cldn7 (claudin 7)
- Cdh1 (cadherin 1)

Cell type: Epiblast cells
